18593951-TableS3
Homo sapiens, Harmonizome dataset GeneSigDB Published Gene Signatures

Study: PMID:18593951
Link: http://genesigdb.org/genesigdb/signaturedetail.jsp?signatureId=18593951-TableS3
Set type: PubMedID
Association: gene-PubMedID associations by PubMedID of publication reporting gene signature
Measurement: association by data aggregation

Genes (513):
STAT5B, METTL3, AKAP10, ARHGAP6, SLC30A5, POLR2M, KDELR3, MAOA, U2AF2, F8, FBXO38, ADRA1A, PDE8A, MIR492, YTHDC2, CCDC106, BICD1, EPN1, ST13, LMOD1, SEC63, FRMD4A, APEX2, ABCG2, PHF14,
FEZ1, NT5E, H2BC3, TFPI, JRKL, LRRC8E, LAD1, RARRES2, NID1, CILP, GATM, OTUB1, TNFRSF25, CDK14, DNASE1L2, MIR939, ZNF518A, SEPTIN7, PAPSS2, CDKN2D, VAV2, HAUS5, SNX3, CDK2, MICB,
CREBBP, EPS8, NBEAL2, SUGP2, PRKACA, HAUS7, CR1, SPDEF, TIAM1, SS18, CDC40, ALOX5, ADAM15, KCNK12, WFS1, ITM2A, THAP10, DNAAF4, EFEMP1, IGF2, CDK5RAP2, FNDC3A, TRMT1, RARB, DTNB,
IRS1, PDS5B, CAV2, FZR1, RAD17, JAM3, ZNF16, GIPC2, NBR2, ACO1, HHLA2, STK39, SRSF11, PDGFD, CCNH, CHST8, PEX3, SLC25A10, YIPF6, IPO4, CBX6, ZCCHC24, RARRES1, MRPS27, MEF2C,
PAM, HDHD3, BAIAP2, ZNF839, FOXO3, CDK16, GALK1, IKBKE, AVPR2, OGFR, CSGALNACT2, RARG, LEPR, NR2F2, TICAM1, HDAC4, TNNI2, RB1CC1, MAP3K5, ZER1, BAMBI, GPR39, SSX2IP, KRI1, TYMP,
SPI1, TM2D1, DNAJB4, SPRED2, STAT2, UPF1, AKAP7, DAG1, ZBTB16, H2BC6, OXLD1, ERLIN2, KRT10, KCNC2, ODF2, SELENOP, SCAPER, STXBP2, TRMT61A, SCAMP1, SESN1, MMUT, PKP3, BOP1, USP32,
NTRK1, PJA2, LRRFIP2, ELL, ANAPC13, ZEB1, IGFBP5, DST, PTGER3, ATP6V1C1, PDGFRA, SIX1, MYRF, SMPDL3B, RAD54L, DENND4A, EOGT, EXOC7, PIK3R1, PCDH17, CLCF1, TNPO1, CLN6, TNKS, TLE4,
GCDH, NADK, GOSR2, RCC1, DLG3, PDE4A, REXO4, SPART, IQCE, PDCD6, PCDHA10, BTF3, DNASE2, RPAP2, ITGB4, CSF1, MAPKAPK3, ASB6, UBL3, TGFB1I1, KL, HOMER3, DNAJB9, WDR77, ITM2B,
ECM2, DKC1, CERK, IL18BP, FAT4, UBE2B, SMARCA2, FBXL5, HMX1, WBP4, KDR, BST1, DIMT1, COL15A1, ESPL1, YIPF2, FKBP8, PAOX, CDH13, AMIGO2, SOCS2, HOOK2, SNX2, CDHR5, DCN,
CCDC40, CAVIN1, POLD1, MORC3, OBSL1, IRAK3, ACSL3, ADAM8, RRP1, COX5A, RUNX1T1, FILIP1L, FOXC2, SBF1, AZI2, WIZ, ARMC8, SYK, ANXA6, CRTC3, SEMA3C, CDK3, MERTK, ZIM2, DCAF15,
REV3L, CCDC22, SEC23IP, DHX9, PSD3, TNPO2, SIRT1, ABCA8, TMED7, RNASEH2B, PATJ, MYO9B, TLE3, IBTK, DPYSL4, HOXD3, MAPK8IP1, CDK19, BNIP3L, ANKRA2, VAC14, IFNAR2, PTPRD, ADCY9, CHAF1A,
SLC24A3, LGALS1, RAB6A, SLC12A4, SAPCD1, FKBP14, SRRT, GPR68, GAS2L1, NKX2-8, EIF2AK3, F2R, CRTAP, SETD2, MINDY2, KRT13, WAS, MAU2, G3BP2, PDZRN3, CAMK2A, ESRRA, COL13A1, CDYL, REEP5,
ECE1, GRM4, SEMA3F, NUP62, RAB2A, SACK1E, MTAP, NMT2, GSTM5, ADGRF5, MAOB, TRPC1, KLK5, ILRUN, ARMC6, SDC2, TAX1BP1, WNT5A, DDX11, FUT4, PAX8, ICMT, BYSL, PITX3, SOCS3,
CD302, EDNRA, IKBKB, IGFBP4, GPRASP1, DEDD, DHX29, SERPINB7, MYBL2, RANBP3, H2BC7, COL21A1, FUBP3, MAPK8IP3, ADO, DCAF11, PPP3CB, TWF2, DBNDD1, NEUROG3, H2BC10, DUS1L, CDR2, HNRNPH1, VPS13C,
PTPRN2, SMAGP, SNCAIP, PCGF3, MATK, MAN2A1, COLGALT1, SPATA7, SLC35C1, DEF6, ARHGAP35, LARP6, STOM, H2BC9, C7, LIMCH1, CDK18, TFAM, ASPSCR1, SPOP, NBL1, TELO2, CAMK2N1, PHACTR2, TSPAN7,
DKK2, DDX52, PTPRS, GRK6, MEOX2, SH2D3A, PPAN, HNRNPU, PRKAR1A, SUGP1, LPAR1, GNE, MECP2, PNISR, CYRIA, SFI1, APC, ADAMTS8, LPAR2, AP1M2, ZNF444, TMEM223, NDN, STK4, RANBP2,
SLC47A1, CDK11A, TRMT2A, CGREF1, ZFYVE16, DUSP7, MYOF, PDCD5, ADAMTSL3, PLPP3, RNASE4, RAPGEF1, EHMT2, RHOBTB3, SNAI2, AGTR1, EDEM3, GLS, ATP8B4, GULP1, SLC7A1, ASAH1, RHOT1, RASA1, PDE1A,
KCNQ1, LEFTY2, MAST3, CNGB1, BCAT2, EPB41L3, RECK, VCX2, ENPP2, PRSS1, TMEM47, VPREB1, ARHGEF10, RB1, PPP3CA, GTF3C2, FARSA, SPARCL1, IL6ST, AAAS, CALCOCO2, CCDC69, ACOT7, PSD4, AP1G2,
JAM2, SIPA1, RPS6KA2, ARHGEF1, CD164, CC2D1A, KRT8P11, TMEM168, CREB3L2, SPOCK1, ARB2A, SIRT7, RND1, MTARC2, ZNF696, CAV1, GNAI1, LRFN4, TADA2A, TRAF3, HMGB3, CCSER2, TCF15, ATXN2L, FGF8,
HMGCR, RAP2A, PRKD3, PIK3R2, SKIC3, ADAMTS7, SYNE1, PDSS2, DCHS1, ZNF235, KAT2B, PBX2, FCHO1, COPS8, TWNK, HNRNPA1, MAP2K3, RAI14, DLAT, VAV1, HERC1, ABCA1, HMGA1, MAP4K2, KCNAB1,
PACSIN3, IGFBP3, AMH, FAAP100, FOXE1, HEPH, CDC42EP4, THSD7A, MYH14, ARHGEF2, GMIP, ZFPL1, NR2F1
